# TCF7 (transcription factor 7)

Organism: Homo sapiens
Source: ChEA3 tissue library, breast
Content: genes co-expressed with the factor in samples of this tissue

Co-expressed genes (299):
RHOH, ZNF736P9Y, OR52N4, RP11-6L6.2, SOX30, CAMKV, RNF157, MT1M, SLCO3A1, RP11-265B8.5, CCDC60, SYT2, RCVRN, P2RY8, OR52H2P, TGFB1, NRXN1, OR2D2, THEMIS, RBM17P3, RP11-308N19.5, FAM27E3, RP11-611O2.2, CFAP65, KCNJ18,
CTD-2533K21.3, RP11-125H8.1, RP11-558F24.2, ADRA1A, OR2M7, SHISAL2A, USF2, RP11-703P11.1, FDPSP6, RP1-127L4.10, FAM186B, OR9M1P, OR4C2P, RP11-548K12.12, OR2AM1P, HSPD1P14, OR13C7, GAPDHP34, OR2AT2P, MT1JP, RPS15AP7, OR4D2, PRSS58, RP11-432M8.1, RP11-747I9.1,
MIPEPP2, UBQLN3, PIGPP2, C16orf90, OR2S2, MTND6P1, GGT7, OR4S2, AC008173.1, ATG3P1, OR1L6, OR5D3, OR10AB1P, RP11-468N14.6, AC108938.5, CIMIP7, OR7G15P, RP11-30P21.2, RP11-632K21.3, OR4C50P, MIX23P2, RPA2P2, OR10J1, SIGLEC7, LHX5,
MTCO2P6, IGLV8OR8-1, OR3A1, RP11-40H19.1, AMELY, PTTG2, C11orf42, GPR6, RP11-147B8.1, OR2T34, OR7G3, OR52Z1, TPM3P3, RP11-235D19.4, CTD-2620I22.2, CCDC70, PITPNM2, OR4D1, OR7E148P, EEF1A1P32, AP004289.2, ABHD17AP4, BHLHE22, RTL1, OR10J3,
RP11-494M8.1, TSKS, SIGLEC17P, RBM22P12, DNAJC19P9, RP11-548K12.13, OR2T3, FCMR, OR8T1P, RP11-735A19.2, OR1J1, OR11H4, OR2F1, FSHB, DUSP26, OR4D7P, OR10J8P, RP11-384B12.2, RPS23P1, CACNA1I, PGAM1P5, EEF1A1P42, RP11-368M16.10, BMS1P21, OR2AT1P,
HK2P1, ENO4, KCNG2, AC006026.9, CACYBPP1, KCTD8, RP1-142F18.2, AP1B1P1, CYTH4, COX6CP2, TRPM3, DLG4, TAAR8, BTF3P11, KDM4E, DUX4L4, SPATC1, CYP26A1, OR7A3P, RP11-456N14.6, CTD-2613O8.1, FOXB2, GJA8, CCL15, RP11-560I19.2,
OR7C2, RP11-452K12.6, SLC10A4, GPR45, CTD-2270N23.1, SLC16A6P1, NAB2, C22orf31, EEF1A1P33, NPM1P10, RPL7P34, RP11-69L16.5, SPRR2B, IFITM5, NDUFS8, MRPS11P1, OR52K3P, HNRNPCP3, MTCO1P6, HNRNPCP7, CNGA2, RP13-130D24.1, KLF7, NDFIP1P1, GTF3AP1,
RPSAP44, NYAP1, RABEPKP1, OR52U1P, RP11-178D12.2, CTD-2290P7.1, HROB, TRIM73, BRD7P2, CTNND2, ASIC5, NPM1P17, HMX3, CD3E, NTNG2, PABPC1L2A, PGAM2, TTC9B, MAN1C1, RP11-306K13.1, SAP18P2, R3HDM2P2, VEZF1P1, PIK3CD, TRAV13-2,
AC092573.2, SSU72L6, KCNMB2, CTD-2054N24.1, MAP2K4P1, CH507-210P18.3, KLF7P1, RP11-401E5.2, RP11-358N4.3, OR10J2P, ZDHHC14, RP11-173G21.1, SERTM1, KCNQ4, RP11-341A11.3, ACOD1, C1QL4, RP11-249L12.1, ARMC12, NAP1L5, ARMH4, CRYBA1, PRKACG, SST, OR52E8,
FEV, TMPRSS12, AC115115.4, GRIN2A, LRFN1, OR8C1P, OR51D1, SALL4P1, MTCO1P31, GRIP2, NTRK3, PPP1R2B, KDM3A, SIRPAP1, ULBP3, SCN7A, PAPPA2, RP11-730A19.5, PDE11A, AMPD3, ELMO1, RP4-576H24.4, OR2T6, IGHV1OR15-9, VSX2,
LSM7, RP11-548K12.1, FMO6P, KLHL10, SPRR2F, OR52E5, TARDBPP2, FRZB, RP11-973N13.2, FEZF1, TLDC2, AC012497.2, AKAP3, TCP11X3P, KRTAP4-7, AC005559.3, CA15P2, DMRTC1, RP3-348I23.3, PM20D1, RP11-497J7.1, KLHL3, RXFP3, FOXI2, RPL7AP6,
ST13P18, JAK3, KCNQ1, SH3GL1P2, ABCF2P1, AAAS, OR52K2, OR1E3, DUSP10, IKZF1, GRIK4, PAX5, CTD-3162L10.5, RP11-241F15.5, C4orf50, TMEM196, KLF16, PROX1, RP11-21I4.2, ATP1B2, BLK, GARIN2, RP11-834C11.7, CHTF8P1
